Relations of Homo sapiens BTG1 in curated interaction databases, through Pathway Commons

BTG1 interacts with BTRC (BioGRID) [PMID 22975506]; CCNA2 (HPRD) [PMID 9820826]; CDKN2D (IntAct/BioGRID) [PMID 27107012]; CNOT7 (IntAct/BioGRID/HPRD) [PMID 9820826, 11136725, 21900206, 25416956, 27107012, 29395067 and 1 more]; CNOT8 (IntAct/BioGRID/HPRD) [PMID 11136725, 16189514, 20211142, 21900206, 25416956, 31515488]; CUL1 (BioGRID) [PMID 22975506]; FADD (IntAct/BioGRID) [PMID 32296183]; FBXL3 (BioGRID) [PMID 22975506]; FBXL5 (BioGRID) [PMID 22975506]; FBXW11 (BioGRID) [PMID 22975506]; FBXW2 (BioGRID) [PMID 22975506]; FBXW7 (BioGRID) [PMID 22975506]; GRB2 (IntAct/BioGRID) [PMID 32296183]; HNF4A (BIND) [PMID 14988562]; HOXB9 (BioGRID/HPRD) [PMID 10617598]; JUN (BIND) [PMID 15674337]; LIG4 (BioGRID) [PMID 22990118]; MYOD1 (BIND) [PMID 15674337]; MYOG (BIND) [PMID 15674337]; NCK2 (IntAct/BioGRID) [PMID 32296183]; PER1 (BIND) [PMID 15674337]; PRMT1 (BIND/BioGRID/HPRD) [PMID 8663146, 11856371, 14734530, 15674337]; RARA (BIND/HPRD) [PMID 15674337]; RNF181 (IntAct/BioGRID) [PMID 21988832]; SKP1 (BioGRID) [PMID 22975506].
BTG1 interacts with SKP2 (BioGRID) [PMID 22975506]; THRA (BIND/HPRD) [PMID 15674337]; THRB (BIND/HPRD) [PMID 15674337]; TUBA1A (IntAct/BioGRID) [PMID 21900206]; XRCC6 (IntAct/BioGRID) [PMID 21900206].